Organism: Homo sapiens
Source: miEAA, GO Annotations indirect mature

microRNAs (296):
hsa-miR-6883-5p, hsa-miR-6890-3p, hsa-miR-516b-5p, hsa-miR-520a-3p, hsa-miR-6832-5p, hsa-miR-331-3p, hsa-miR-6788-5p, hsa-miR-6737-3p, hsa-miR-4744, hsa-miR-520b-3p, hsa-miR-548w, hsa-miR-126-5p, hsa-miR-520h, hsa-miR-758-3p, hsa-miR-19b-2-5p, hsa-miR-3156-5p, hsa-miR-4435, hsa-miR-548ad-5p, hsa-miR-4782-5p, hsa-miR-6131, hsa-miR-1304-5p, hsa-miR-450a-1-3p, hsa-miR-6086, hsa-miR-3149, hsa-miR-5571-5p,
hsa-miR-548am-5p, hsa-miR-548o-5p, hsa-miR-6779-5p, hsa-miR-6741-3p, hsa-miR-1343-3p, hsa-miR-548au-5p, hsa-miR-4775, hsa-miR-3692-3p, hsa-miR-6754-3p, hsa-miR-153-5p, hsa-miR-8071, hsa-miR-6821-3p, hsa-miR-6777-3p, hsa-miR-587, hsa-miR-548an, hsa-miR-27b-3p, hsa-miR-548d-5p, hsa-miR-548as-5p, hsa-miR-302b-3p, hsa-miR-3138, hsa-miR-1260b, hsa-miR-129-5p, hsa-miR-4254, hsa-miR-512-3p, hsa-miR-769-5p,
hsa-miR-4483, hsa-miR-4443, hsa-miR-1226-3p, hsa-miR-4731-5p, hsa-miR-4638-5p, hsa-miR-335-5p, hsa-miR-106a-5p, hsa-miR-4781-3p, hsa-miR-559, hsa-miR-186-3p, hsa-miR-6506-5p, hsa-miR-548aq-5p, hsa-miR-23b-5p, hsa-miR-422a, hsa-miR-378a-5p, hsa-miR-1299, hsa-miR-137-3p, hsa-miR-548c-5p, hsa-miR-5706, hsa-miR-939-3p, hsa-miR-3913-5p, hsa-miR-6715b-5p, hsa-miR-373-3p, hsa-miR-6769b-5p, hsa-miR-664a-5p,
hsa-miR-6790-3p, hsa-miR-150-5p, hsa-miR-4772-3p, hsa-miR-4803, hsa-miR-6780a-5p, hsa-miR-6799-5p, hsa-miR-4639-3p, hsa-miR-1234-3p, hsa-miR-92a-3p, hsa-miR-3119, hsa-miR-106b-5p, hsa-miR-3167, hsa-miR-590-3p, hsa-miR-19b-1-5p, hsa-miR-378d, hsa-miR-6805-3p, hsa-miR-6829-3p, hsa-miR-6808-3p, hsa-miR-5007-3p, hsa-miR-875-3p, hsa-miR-3187-3p, hsa-miR-302e, hsa-miR-508-5p, hsa-miR-216a-3p, hsa-miR-411-5p,
hsa-miR-4698, hsa-miR-4509, hsa-miR-6748-5p, hsa-miR-7703, hsa-miR-7161-3p, hsa-miR-342-3p, hsa-miR-378a-3p, hsa-miR-6513-3p, hsa-miR-6791-3p, hsa-miR-520c-3p, hsa-miR-6516-5p, hsa-miR-378e, hsa-miR-1205, hsa-miR-548j-5p, hsa-miR-548ay-5p, hsa-miR-4514, hsa-miR-1199-5p, hsa-miR-378c, hsa-miR-375-3p, hsa-miR-7106-5p, hsa-miR-6837-3p, hsa-miR-193a-5p, hsa-miR-877-3p, hsa-miR-627-3p, hsa-miR-619-5p,
hsa-miR-603, hsa-miR-6852-5p, hsa-miR-548b-5p, hsa-miR-5008-3p, hsa-miR-26b-5p, hsa-miR-615-3p, hsa-miR-513a-5p, hsa-miR-548ab, hsa-miR-23a-5p, hsa-miR-650, hsa-miR-4524b-3p, hsa-miR-6766-5p, hsa-miR-6499-3p, hsa-miR-548bb-5p, hsa-miR-4742-5p, hsa-miR-1206, hsa-miR-1178-3p, hsa-miR-4524a-3p, hsa-miR-4722-5p, hsa-miR-4795-3p, hsa-miR-3165, hsa-miR-20a-5p, hsa-miR-4755-3p, hsa-miR-3681-3p, hsa-miR-4279,
hsa-miR-640, hsa-miR-19a-5p, hsa-miR-3663-5p, hsa-miR-377-5p, hsa-miR-4643, hsa-miR-548s, hsa-miR-372-3p, hsa-miR-7107-5p, hsa-miR-542-3p, hsa-miR-588, hsa-miR-6720-5p, hsa-miR-6785-5p, hsa-let-7b-5p, hsa-miR-30c-1-3p, hsa-miR-548ae-5p, hsa-miR-3689c, hsa-miR-4308, hsa-miR-329-3p, hsa-miR-16-5p, hsa-miR-378f, hsa-miR-8485, hsa-miR-548l, hsa-miR-412-3p, hsa-miR-548n, hsa-miR-30b-3p,
hsa-miR-1286, hsa-miR-218-5p, hsa-miR-548i, hsa-miR-519d-3p, hsa-miR-4692, hsa-miR-455-3p, hsa-miR-6823-5p, hsa-miR-1293, hsa-miR-6512-3p, hsa-miR-193b-3p, hsa-miR-661, hsa-miR-6776-5p, hsa-miR-302a-3p, hsa-miR-4485-5p, hsa-miR-25-5p, hsa-miR-4784, hsa-miR-378i, hsa-miR-6848-3p, hsa-miR-876-5p, hsa-miR-7158-5p, hsa-miR-29b-2-5p, hsa-miR-33a-3p, hsa-miR-128-3p, hsa-miR-1260a, hsa-miR-203a-3p,
hsa-miR-766-3p, hsa-miR-371b-5p, hsa-miR-4284, hsa-miR-125b-5p, hsa-miR-4436b-5p, hsa-miR-1245a, hsa-miR-4504, hsa-miR-17-5p, hsa-miR-6885-3p, hsa-miR-6759-3p, hsa-miR-6756-5p, hsa-miR-656-3p, hsa-let-7a-5p, hsa-miR-378h, hsa-miR-423-3p, hsa-miR-3915, hsa-miR-4735-5p, hsa-miR-3612, hsa-miR-6858-5p, hsa-miR-4793-3p, hsa-miR-20b-5p, hsa-miR-3156-3p, hsa-miR-548ak, hsa-miR-4252, hsa-miR-6783-3p,
hsa-miR-6513-5p, hsa-miR-197-3p, hsa-miR-6509-3p, hsa-miR-6745, hsa-miR-93-5p, hsa-miR-372-5p, hsa-miR-27a-3p, hsa-miR-3122, hsa-miR-6769a-5p, hsa-miR-4728-5p, hsa-miR-4794, hsa-miR-548a-5p, hsa-miR-5691, hsa-miR-8055, hsa-miR-5701, hsa-miR-7157-3p, hsa-miR-526b-3p, hsa-miR-6843-3p, hsa-miR-873-5p, hsa-miR-373-5p, hsa-miR-520f-5p, hsa-miR-548h-5p, hsa-miR-520g-3p, hsa-miR-586, hsa-miR-3689a-3p,
hsa-miR-548ap-5p, hsa-miR-21-5p, hsa-miR-4668-5p, hsa-miR-520e-3p, hsa-miR-520d-3p, hsa-miR-5193, hsa-miR-6782-3p, hsa-miR-124-3p, hsa-miR-6853-3p, hsa-miR-30c-2-3p, hsa-miR-6751-3p, hsa-miR-149-3p, hsa-miR-6741-5p, hsa-miR-378b, hsa-miR-188-3p, hsa-miR-616-5p, hsa-miR-660-3p, hsa-miR-302c-3p, hsa-miR-362-3p, hsa-miR-1307-3p, hsa-miR-363-5p, hsa-miR-1233-5p, hsa-miR-6807-5p, hsa-miR-8079, hsa-miR-302d-3p,
hsa-miR-887-5p, hsa-miR-1281, hsa-miR-1273h-5p, hsa-miR-658, hsa-miR-4638-3p, hsa-miR-3941, hsa-miR-548y, hsa-miR-4269, hsa-miR-3689b-3p, hsa-miR-149-5p, hsa-miR-5589-5p, hsa-miR-34c-3p, hsa-miR-4689, hsa-miR-3150b-3p, hsa-miR-5089-5p, hsa-miR-548ar-5p, hsa-miR-6794-3p, hsa-miR-1224-5p, hsa-miR-6742-3p, hsa-miR-374b-3p, hsa-miR-6128

microRNA set: mRNA methylation (GO:0080009)
